Organism: Canis lupus familiaris
Source: Gene Ontology annotations
Aspect: cellular component
Evidence codes: IEA electronic annotation

Genes annotated directly (1):
- CD2AP (CD2 associated protein): is active in, IEA

Genes annotated directly: located in, IEA (6):
- NRADD (neurotrophin receptor associated death domain)
- PTGES (prostaglandin E synthase)
- CCAR1 (cell division cycle and apoptosis regulator 1)
- ALOX5 (arachidonate 5-lipoxygenase)
- BCHE (butyrylcholinesterase)
- SORL1 (sortilin related receptor 1)

GO term: nuclear envelope lumen
The region between the two lipid bilayers of the nuclear envelope; 20-40 nm wide.
Identifier: GO:0005641
Synonyms: nuclear intermembrane space; perinuclear space
Parent terms: is a organelle envelope lumen; part of nuclear envelope
